regulation of acetylcholine metabolic process
Rattus norvegicus, Gene Ontology annotations

Any process that modulates the rate, frequency or extent of the chemical reactions and pathways involving acetylcholine, the acetic acid ester of the organic base choline. Acetylcholine is a major neurotransmitter and neuromodulator both in the central and peripheral nervous systems. It also acts as a paracrine signal in various non-neural tissues.

Identifier: GO:0060408
Parent terms: is a regulation of amine metabolic process; is a regulation of primary metabolic process
Regulates: regulates acetylcholine metabolic process
Child terms with annotated genes: positive regulation of acetylcholine metabolic process (1); regulation of acetylcholine biosynthetic process (1)
Aspect: biological process
Evidence codes: ISO sequence orthology

Genes annotated directly (1):
- Fshr (follicle stimulating hormone receptor): acts upstream of or within, ISO

Further genes annotated to more specific terms (1):
- Pebp1 (phosphatidylethanolamine binding protein 1)
